hesperidin
Homo sapiens, DSigDB

Evidence: ChEMBL activity

Targets (4):
- BAZ2B (bromodomain adjacent to zinc finger domain 2B): Potency 50118.7 nM
- HPSE (heparanase)
- CACNA1B (calcium voltage-gated channel subunit alpha1 B): IC50 9500.0 nM
- APBA1 (amyloid beta precursor protein binding family A member 1): IC50 9500.0 nM
